Organism: Mus musculus
Source: Mouse Genome Informatics, Mammalian Phenotype annotations of single-gene genotypes

Genes whose perturbation gives this phenotype (7):
- Psip1 (PC4 and SFRS1 interacting protein 1): Psip1<Gt(betageo)1Hgs>/Psip1<Gt(betageo)1Hgs> PMID:16980622
- Ankrd11 (ankyrin repeat domain 11): Ankrd11<Yod>/Ankrd11<+> PMID:17986521
- Col1a1 (collagen, type I, alpha 1): Col1a1<tm1(tetO-Lin28a)Gqda>/Col1a1<+> PMID:20512147
- Src (src proto-oncogene, non-receptor tyrosine kinase): Src<tm1Sor>/Src<tm1Sor> PMID:1997203
- crf30: crf30/crf30
- Idua (iduronidase, alpha-L): Idua<tm1Clk>/Idua<tm1Clk> PMID:9097952
- Apaf1 (apoptotic peptidase activating factor 1): Apaf1<fog>/Apaf1<ytj> PMID:23892366

Phenotype: broad face
increased width of the upper and lower face
Identifier: MP:0030069
Synonyms: broad faces; increased face breadth; increased face width; increased facial breadth; increased facial width; increased horizontal dimension of the face
Parent terms: is a large face
